Organism: Drosophila melanogaster
Source: TransmiR v3, ChIP-seq

Level 1: binding at a predicted promoter (1):
dme-mir-10404

Transcription factor: l(3)68Ac (lethal (3) 68Ac)
